# AML list

Organism: Homo sapiens
Source: Enrichr library Enrichr Users Contributed Lists 2020
Set type: gene lists contributed by users
Resource: https://maayanlab.cloud/Enrichr

Genes (252):
CNDP2, TPGS1, TMEM106B, TNFRSF10B, IL18, METRNL, FCGR1A, FNIP1, ITPRIPL2, MDGA1, PPM1K, PPM1M, RUNX2, HES1, XPOT, STAT3, AP5Z1, UBE2F, PTPRH, DHRS3, MX1, TRIM8, ISG15, MAML3, TYROBP,
FLT3LG, ZFAND3, NT5M, ACSL1, PPP1R15A, SIAH2, TGIF1, CD55, IL1RAP, RBCK1, CNIH3, ATF3, SP140, DENND4C, TSHZ3, MAFG, S100A11, DDX60, SOCS1, LENG9, SCN4A, SARAF, AHR, PARP12, ZFAS1,
PNRC1, ETV6, SLC7A11, FOS, CYTH4, ABCA1, LMO2, CLIP1, GAB2, FURIN, ENPP2, SMPD1, KLF9, EIF4A2, TNKS, RPS9, CBX8, XAF1, RAB24, RNF19A, PARP10, ZNF296, UBE2B, DDIT4, CYP4V2,
CHAC1, UNC5B, ZNF217, DUSP5, NOA1, ZFP36, CAMK2D, BAIAP2, STX16, SLC35F6, PAG1, SHB, PLEC, FSTL3, CCDC88B, SLC7A5, DPYSL3, ICAM1, NCF1, ATP6V1H, FLRT1, CAPG, ZC3H3, CREBRF, SLC1A5,
CDK19, ARHGEF2, RCOR3, STAT2, WIPI1, KDM6B, IL4I1, ZP3, GDF15, PPP1R3E, MANBA, CD72, ZNF251, MALAT1, DPYSL2, LAIR2, DOCK8, TNFRSF10C, BASP1, NT5E, DDIT3, MAFF, SNX16, NEAT1, CNTN4,
DCSTAMP, CDKN1A, DBNDD1, ZFP36L1, SKIL, NEDD9, KLF10, HERC6, TNFRSF10A, PIM1, NR1H2, TMEM39A, SLC37A2, LATS2, GAB4, SIX5, KRT8, DERL1, GADD45B, SLC67A1, SP140L, RSL24D1, PTP4A2, CCDC159, PABPC1,
NCF1B, TK2, TOM1, SNTB1, B3GNT5, TBL1X, MNDA, RNF44, PLEKHF1, UHRF2, CLIC4, CCND1, BBC3, KCTD15, DNAJB2, AKNA, RUNX1, OSCAR, ALOX5AP, FCGRT, MKNK2, POPDC2, INSR, UBL3, ALKBH7,
SREBF2, ANKDD1A, ZNF557, TBL1Y, PDE4A, RNF19B, SPSB1, PRAM1, IFIT3, FOXO3, NLRP6, MFSD12, BBS2, SEZ6L, JUN, NCF1C, TXK, BMF, TANK, HCST, PLB1, RFX2, ZNF688, MFSD11, KSR1,
BCL3, RASGRF1, ST3GAL1, IER2, PYHIN1, SH3GLB1, TCEA1, ZNF524, SSBP2, UBASH3B, GAS7, ZNF558, IRF2BP2, LAIR1, CTTN, F11R, CPQ, ABCG1, HPS1, PMAIP1, STK40, C5AR1, FCGR1BP, KLF2, TRPM2,
DNAJC5B, DUSP6, ARID3B, TNFRSF10D, ADAMTS14, AZIN2, LGALS1, BHLHE40, MX2, TGM5, ATP8B4, JUND, FNDC3B, PPARD, PSAP, TMX3, SLC2A5, FOSL2, TICAM1, SH3BP1, PTK6, THUMPD3-AS1, PABPC3, ISL2, FMNL1,
C3AR1, CEBPG
